# apical constriction

Organism: Danio rerio
Source: Gene Ontology annotations
Aspect: biological process
Evidence codes: ISS sequence or structural similarity

The actin-mediated process that results in the contraction of the apical end of a polarized columnar epithelial cell.

Genes annotated directly (1):
- ccdc88c (coiled-coil and HOOK domain protein 88C): involved in, ISS

Identifier: GO:0003383
Parent terms: is a actin-mediated cell contraction; part of epithelial cell morphogenesis
